# GPI-linked ephrin receptor activity

Organism: Gallus gallus
Source: Gene Ontology annotations
Aspect: molecular function
Evidence codes: IDA direct assay; IEA electronic annotation; ISS sequence or structural similarity

Combining with a GPI-anchored ephrin to initiate a change in cell activity.

Genes annotated directly (6):
- EPHA8 (EPH receptor A8): enables, IEA
- EPHA7 (EPH receptor A7): enables, IEA; ISS
- EPHA5 (EPH receptor A5): enables, ISS
- EPHA4 (EPH receptor A4): enables, IEA; ISS
- NTRK2 (neurotrophic receptor tyrosine kinase 2): enables, IDA (part of brain-derived neurotrophic factor receptor signaling pathway) PMID:19036963
- EPHA3 (EPH receptor A3): enables, IEA; ISS

Identifier: GO:0005004
Synonyms: GPI-linked Eph receptor activity
Parent terms: is a ephrin receptor activity
